4-aminobenzoate biosynthetic process
Schizosaccharomyces pombe, Gene Ontology annotations

The chemical reactions and pathways resulting in the formation of 4-aminobenzoate, an intermediate in the synthesis of folic acid, a compound which some organisms, e.g. prokaryotes, eukaryotic microbes, and plants, can synthesize de novo. Others, notably mammals, cannot. In yeast, it is present as a factor in the B complex of vitamins.

Identifier: GO:0008153
Synonyms: 4-aminobenzoic acid biosynthesis; 4-aminobenzoic acid biosynthetic process; p-aminobenzoic acid biosynthesis; p-aminobenzoic acid biosynthetic process; PABA biosynthesis; PABA biosynthetic process
Parent terms: is a amino acid biosynthetic process; is a aromatic amino acid biosynthetic process; is a benzene-containing compound metabolic process; is a monocarboxylic acid biosynthetic process
Aspect: biological process
Evidence codes: IBA biological aspect of ancestor

Genes annotated directly (1):
- abz1 (para-aminobenzoate synthase): involved in, IBA
